Passiflora edulis: curated Gene Ontology annotations
Source: UniProt-GOA
Evidence codes: IDA direct assay

defense response to fungus (biological process, GO:0050832)
- P84884 (Antifungal protein 1): involved in, IDA PMID:16766236
